Signature: Brain_Hoelzinger05_59genes
Species: Homo sapiens
Database: GeneSigDB
Description: Table 2. Genes Upregulated in Invasive GBM Cells I/C = average cDNA microarray ratios of invasive cells over tumor core cells.
Tissue: Brain
Study organism: Human
Platform: Custom cDNA Array
Source paper: PMID 15720813, Table21

Genes (54):
AKAP1 AMFR ARHGEF7 BCL2L2 BEX1 CASP7 CDH13 CHN1 CRYM DAP3 DKK3 EFNB3 EGFR EHD3 ENPP2 ETS2 FIP1L1 GABRG2 GLG1 GPR19 GRB2 GRIN2A HBEGF HLA-DMB HLF
INA ITPK1 KCNK1 KIAA0513 KLK6 LETM1 MAL MAST3 MEF2C MLLT11 NEK4 NELL2 NPTX1 NTN4 NUCB1 OPCML PDE1A PTGDS PTPRN2 RCAN2 RGS7 RYR2 SERPINI1 SMARCC2 SPOCK1
TAGLN3 TBX2 TMEM165 ZIM2
